reproductive system development
Homo sapiens, Gene Ontology annotations

The progression of the reproductive system over time from its formation to the mature structure. The reproductive system consists of the organs that function in reproduction.

Identifier: GO:0061458
Parent terms: is a system development
Child terms with annotated genes: male genitalia development (7); reproductive structure development (154)
Aspect: biological process
Evidence codes: IEA electronic annotation; IMP mutant phenotype

Genes annotated directly (2):
- DNAAF11 (dynein axonemal assembly factor 11): involved in, IMP PMID:23122589; IEA
- PPP1R9B (protein phosphatase 1 regulatory subunit 9B): involved in, IEA

Further genes annotated to more specific terms (153):
ACE, ADAM15, ADAM18, ADAM2, ADAM20, ADAM21, ADAM29, ADAM30, ADAM32, ADGRG1, AKAP8, AKR1C3, ALOX15B, AMH, AMHR2, ANG, AR, BASP1, BMPR1B, BOK, C18orf63, CASP2, CASP3, CBL, CCDC182,
CCND1, CEBPB, CGA, CHD7, CRIP1, CSDE1, CTNNA1, CYP19A1, DCANP1, DMRT1, EIF2B2, EIF2B4, EIF2B5, EREG, FER, FGF8, FGF9, FGFR2, FLNA, FOXF2, FOXL2, FSHB, FSHR, GATA1, GATA3,
GATA4, GATA6, GFRA1, GJA1, GLI1, GNAS, HNF1B, HOXA10, HOXA11, HOXA13, HOXA9, HOXB13, HOXD13, HSD17B3, HYAL3, IDH1, ING2, INHA, INHBA, INHBB, INSR, IRX5, KIT, KITLG, LEP,
LHB, LHCGR, LHX1, LRP2, LSM14B, MAMLD1, MEA1, MKKS, MMP14, MMP19, MMP2, MSH2, NASP, NCOA1, NCOA4, NEUROG1, NIPBL, NKX3-1, NOTCH1, NPPC, NPR2, NR0B1, NR2F2, NR5A1, NR5A2,
NRIP1, NTRK1, NUP107, PDGFRA, PKD1, PRKACG, PRPS1, PRPS1L1, PSAP, PTCH1, PTPN11, PTPRN, QSOX2, RAB13, RARA, RBMY1B, RBP4, REN, RNF38, ROBO2, SALL1, SCX, SHH, SIX4, SLIT2,
SLIT3, SMAD4, SMARCC1, SOD1, SOX15, SOX8, SOX9, SRD5A1, SRD5A2, STRA6, TACR3, TBX3, TCF21, TEX19, TFAP2C, TGFB2, TIFAB, TLR9, TNFAIP6, UTF1, VEGFA, WNT2B, WNT4, WNT5A, WNT7A,
WT1, ZFP42, ZNF830
